microRNA set: NRGN
Species: Homo sapiens
Database: miEAA, miRTarBase mature

microRNAs (44):
hsa-miR-1233-5p, hsa-miR-1237-5p, hsa-miR-1292-5p, hsa-miR-149-3p, hsa-miR-1908-5p, hsa-miR-3141, hsa-miR-3180, hsa-miR-3180-3p, hsa-miR-3196, hsa-miR-3665, hsa-miR-3934-5p, hsa-miR-3940-3p, hsa-miR-4323, hsa-miR-4514, hsa-miR-4648, hsa-miR-4654, hsa-miR-4665-3p, hsa-miR-4692, hsa-miR-4723-5p, hsa-miR-4728-5p, hsa-miR-4736, hsa-miR-4769-5p, hsa-miR-542-3p, hsa-miR-5698, hsa-miR-663a,
hsa-miR-665, hsa-miR-6750-5p, hsa-miR-6778-5p, hsa-miR-6785-5p, hsa-miR-6787-5p, hsa-miR-6795-5p, hsa-miR-6808-5p, hsa-miR-6816-5p, hsa-miR-6822-5p, hsa-miR-6825-5p, hsa-miR-6840-3p, hsa-miR-6856-3p, hsa-miR-6870-5p, hsa-miR-6883-5p, hsa-miR-6887-5p, hsa-miR-6893-5p, hsa-miR-7111-5p, hsa-miR-744-5p, hsa-miR-940
